microRNA set: Ovarian Neoplasms
Species: Mus musculus
Database: miEAA, MNDR mature

microRNAs (5):
mmu-miR-139-5p mmu-miR-193b-3p mmu-miR-145a-5p mmu-miR-129-5p mmu-miR-130a-3p
